Organism: Bos taurus
Source: Gene Ontology annotations
Aspect: biological process
Evidence codes: IBA biological aspect of ancestor; IEA electronic annotation; ISS sequence or structural similarity

Genes annotated directly (4):
- KIF22 (kinesin family member 22): involved in, ISS
- MCMBP (minichromosome maintenance complex binding protein): involved in, IEA; ISS
- RAD21 (RAD21 cohesin complex component): involved in, IEA; IBA
- SMC1A (structural maintenance of chromosomes 1A): involved in, IEA; IBA

Genes annotated directly: involved in, IEA (7):
STAG1, REC8, SMC1B, RAD21L1, FBXW7, STAG3, STAG2

Further genes annotated to more specific terms (22):
- LOC132344360 (serine/threonine-protein phosphatase 2A 65 kDa regulatory subunit A)
- POGZ (pogo transposable element derived with ZNF domain)
- MEIKIN (meiotic kinetochore factor)
- SGO2 (shugoshin 2)
- HORMAD1 (HORMA domain containing 1)
- NAA50 (N-alpha-acetyltransferase 50, NatE catalytic subunit)
- PPP2R1A (protein phosphatase 2 scaffold subunit Aalpha)
- HORMAD2 (HORMA domain containing 2)
- CHTF8 (chromosome transmission fidelity factor 8)
- DSCC1
- BUB1B (BUB1 mitotic checkpoint serine/threonine kinase B)
- PPP2R5D (protein phosphatase 2 regulatory subunit B'delta)
- ESCO1
- HDAC8 (histone deacetylase 8)
- PDS5B (PDS5 cohesin associated factor B)
- HASPIN (histone H3 associated protein kinase)
- PDS5A (PDS5 cohesin associated factor A)
- MAU2
- SMC3 (structural maintenance of chromosomes 3)
- NIPBL (NIPBL cohesin loading factor)
- RB1 (RB transcriptional corepressor 1)
- SGO1 (shugoshin 1)

GO term: sister chromatid cohesion
The cell cycle process in which the sister chromatids of a replicated chromosome become tethered to each other.
Identifier: GO:0007062
Synonyms: cohesion-mediated DNA tethering
Parent terms: is a cell cycle process; is a chromosome organization
Child terms with annotated genes: mitotic sister chromatid cohesion (15); establishment of sister chromatid cohesion (2); maintenance of sister chromatid cohesion (4); meiotic sister chromatid cohesion (10); centromeric sister chromatid cohesion (7)
